Gene set: IKBKE
Species: Homo sapiens
Database: Enrichr library KEA 2015
Set type: substrates of a kinase
Resource: http://amp.pharm.mssm.edu/Enrichr

Genes (10):
IRF3, IKBKE, FOXO3, IRF7, RELA, STAT1, PELI1, CYLD, ESR1, NFKBIA
